Organism: Pseudomonas aeruginosa PAO1
Source: Gene Ontology annotations
Aspect: biological process
Evidence codes: IBA biological aspect of ancestor; IDA direct assay; IEA electronic annotation; IMP mutant phenotype

Genes annotated directly (7):
- cheB3: involved in, IBA; IEA
- lasI (acyl-homoserine-lactone synthase): involved in, IDA PMID:8493556; IBA
- mucD (serine protease MucD): involved in, IDA PMID:21036998
- PA0173 (chemotaxis response regulator protein-glutamate methylesterase): involved in, IBA; IEA
- PA1459 (chemotaxis-specific methylesterase): involved in, IBA; IEA
- PA5134 (carboxyl-terminal protease): involved in, IDA PMID:24928312; IBA
- prc (tail-specific protease): involved in, IMP PMID:24373018; IBA

Genes annotated directly: involved in, IEA (78):
- aer (aerotaxis receptor Aer)
- aer2 (aerotaxis transducer Aer2)
- amgS (protein AmgS)
- aruS
- bdlA (biofilm dispersion protein)
- bfmS (protein BfmS)
- bphP (phytochrome BphP)
- chpA
- chpC (chemotaxis protein)
- copS (two-component sensor CopS)
- creC (sensory histidine kinase CreC)
- cttP (trichloroethylene chemotactic transducer CttP)
- ercS (sensor histidine kinase)
- ercS' (sensor histidine kinase)
- gacS (sensor/response regulator hybrid protein)
- kdpD (two-component sensor KdpD)
- ladS (lost adherence sensor LadS)
- PA0172 (hypothetical protein)
- PA0178 (two-component sensor)
- PA0757 (two-component sensor)
- PA0847 (hypothetical protein)
- PA0930 (two-component sensor)
- PA1158 (two-component sensor)
- PA1251 (chemotaxis transducer)
- PA1396 (two-component sensor)
- PA1433 (hypothetical protein)
- PA1438 (two-component sensor)
- PA1458 (two-component sensor)
- PA1463 (hypothetical protein)
- PA1608 (chemotaxis transducer)
- PA1611 (sensor/response regulator hybrid protein)
- PA1646 (chemotaxis transducer)
- PA1930 (chemotaxis transducer)
- PA2480 (two-component sensor)
- PA2524 (two-component sensor)
- PA2561 (methyl-accepting chemotaxis protein CtpH)
- PA2573 (chemotaxis transducer)
- PA2583 (sensor/response regulator hybrid protein)
- PA2652 (methyl-accepting chemotaxis protein)
- PA2654 (chemotaxis transducer)
- PA2656 (two-component sensor)
- PA2788 (chemotaxis transducer)
- PA2824 (sensor/response regulator hybrid protein)
- PA2867 (chemotaxis transducer)
- PA2920 (chemotaxis transducer)
- PA3044 (two-component sensor)
- PA3078 (two-component sensor)
- PA3191 (two-component sensor)
- PA3206 (two-component sensor)
- PA3271 (two-component sensor)
- PA3349 (chemotaxis protein)
- PA3462 (sensor/response regulator hybrid protein)
- PA4036 (two-component sensor)
- PA4112 (sensor/response regulator hybrid protein)
- PA4290 (chemotaxis transducer)
- PA4380 (two-component sensor)
- PA4520 (chemotaxis transducer)
- PA4633 (chemotaxis transducer)
- PA4844 (chemotaxis transducer)
- PA4886 (two-component sensor)
- PA4915 (chemotaxis transducer)
- PA5072 (chemotaxis transducer)
- PA5484 (two-component sensor)
- parS (two-component sensor ParS)
- pctA (chemotactic transducer PctA)
- pctB (chemotactic transducer PctB)
- pctC (chemotactic transducer PctC)
- pfeS (two-component sensor histidine kinase PfeS)
- phoQ (two-component sensor PhoQ)
- phoR (two-component sensor PhoR)
- pilJ (twitching motility protein PilJ)
- pmrB
- retS (sensor histidine kinase MifS)
- rocS1 (two-component sensor)
- roxS (sensor histidine kinase RoxS)
- tpbB (diguanylate cyclase)
- wspA (chemotaxis transducer)
- wspE (chemotaxis sensor/effector fusion protein)

Genes annotated directly: involved in, IBA (7):
PA3818, algZ, rhlI, PA0600, pppA, stp1, chpB

Genes annotated directly: involved in, IEA; IBA (20):
- PA2571 (two-component sensor)
- PA3707 (hypothetical protein)
- PA2177 (sensor/response regulator hybrid protein)
- PA4398 (two-component sensor)
- PA1243 (sensor/response regulator hybrid protein)
- PA2882 (two-component sensor)
- fleS (two-component sensor)
- PA1464 (purine-binding chemotaxis protein)
- ntrB (two-component sensor NtrB)
- wspD (hypothetical protein)
- PA1336 (two-component sensor)
- mifS (sensor histidine kinase MifS)
- PA0177 (purine-binding chemotaxis protein)
- pilI (twitching motility protein PilI)
- bfiS (protein BfiS)
- PA5165 (two-component sensor)
- cbrA (two-component sensor CbrA)
- pprA (two-component sensor PprA)
- narX (two-component sensor NarX)
- pilS (two-component sensor PilS)

Further genes annotated to more specific terms (81):
- algB (two-component response regulator AlgB)
- algR (alginate biosynthesis regulatory protein AlgR)
- amgR (osmolarity response regulator)
- bfiR (protein BfiR)
- bfmR (protein BfmR)
- cbrB (two-component response regulator CbrB)
- cheY (chemotaxis protein CheY)
- copR (two-component response regulator CopR)
- creB (DNA-binding response regulator CreB)
- cyaB (protein CyaB)
- eraR (response regulator EraR)
- eraS (sensor kinase EraS)
- erdR (response regulator ErdR)
- fecA (Fe(III) dicitrate transporter FecA)
- fimL (hypothetical protein)
- fimX (protein FimX)
- fiuA (ferrichrome receptor FiuA)
- fleR (two-component response regulator)
- foxA (ferrioxamine receptor FoxA)
- gacA (response regulator GacA)
- gltR (two-component response regulator GltR)
- hasR (heme uptake outer membrane receptor HasR)
- irlR (two-component response regulator)
- kdpE (two-component response regulator KdpE)
- mifR (DNA-binding response regulator MifR)
- narL (transcriptional regulator NarL)
- ntrC (two-component response regulator NtrC)
- PA0033 (hypothetical protein)
- PA0034 (two-component response regulator)
- PA0151 (TonB-dependent receptor)
- PA0179 (two-component response regulator)
- PA0267 (hypothetical protein)
- PA0601 (two-component response regulator)
- PA0756 (two-component response regulator)
- PA0929 (two-component response regulator)
- PA0991
- PA1157 (two-component response regulator)
- PA1335 (two-component response regulator)
- PA1397 (two-component response regulator)
- PA1437 (two-component response regulator)
- PA1510 (hypothetical protein)
- PA1785 (hypothetical protein)
- PA1978 (glycerol metabolism activator)
- PA2137 (hypothetical protein)
- PA2376 (transcriptional regulator)
- PA2479 (two-component response regulator)
- PA2523 (two-component response regulator)
- PA2572 (two-component response regulator)
- PA2657 (two-component response regulator)
- PA2798 (two-component response regulator)
- PA2881 (two-component response regulator)
- PA2899 (transcriptional regulator)
- PA3045 (two-component response regulator)
- PA3077 (two-component response regulator)
- PA3204 (two-component response regulator)
- PA3345 (hypothetical protein)
- PA3346 (two-component response regulator)
- PA3714 (two-component response regulator)
- PA4032 (two-component response regulator)
- PA4080 (response regulator)
- PA4381 (two-component response regulator)
- PA4396 (two-component response regulator)
- PA4781 (cyclic di-GMP phosphodiesterase)
- PA4843 (two-component response regulator)
- PA4983 (two-component response regulator)
- PA5166 (two-component response regulator)
- PA5364 (two-component response regulator)
- PA5530 (MFS dicarboxylate transporter)
- parR (two-component response regulator ParR)
- pfeR (two-component response regulator PfeR)
- phoB (two-component response regulator PhoB)
- phoP (two-component response regulator PhoP)
- pilG (pilus biosynthesis/twitching motility protein PilG)
- pilH (twitching motility protein PilH)
- pilR (two-component response regulator PilR)
- pmrA (two-component regulator system response regulator PmrA)
- pprB (two-component response regulator PprB)
- rocA1 (two-component response regulator RocA1)
- rocR (DNA-binding response regulator RocR)
- roxR (DNA-binding response regulator RoxR)
- wspR (two-component response regulator)

GO term: signal transduction
The cellular process in which a signal is conveyed to trigger a change in the activity or state of a cell. Signal transduction begins with reception of a signal (e.g. a ligand binding to a receptor or receptor activation by a stimulus such as light), or for signal transduction in the absence of ligand, signal-withdrawal or the activity of a constitutively active receptor. Signal transduction ends with regulation of a downstream cellular process, e.g. regulation of transcription or regulation of a metabolic process. Signal transduction covers signaling from receptors located on the surface of the cell and signaling via molecules located within the cell. For signaling between cells, signal transduction is restricted to events at and within the receiving cell.
Identifier: GO:0007165
Parent terms: is a cellular process; is a regulation of cellular process; part of cell communication; part of signaling; part of cellular response to stimulus
Child terms with annotated genes: cell surface receptor signaling pathway (5); intracellular signal transduction (143)
